# WAY-272351

Organism: Homo sapiens
Source: Probes & Drugs

Targets (6):
- ALDH1A1 (aldehyde dehydrogenase 1 family member A1): biochemical pActivity 4.45
- GAA (alpha glucosidase): biochemical pActivity 4.35
- KDM4E (lysine demethylase 4E): biochemical pActivity 4.5
- MAPT (microtubule associated protein tau): biochemical pActivity 4.8
- RAB9A (RAB9A, member RAS oncogene family): biochemical pActivity 5.25
- SMN1 (survival of motor neuron 1, telomeric): biochemical pActivity 4.85
